Zik1 (zinc finger protein interacting with K protein 1)
Mus musculus, DoRothEA, low-confidence levels D and E

Confidence scale: A (highest, curated) to E (lowest, predicted from motifs or co-expression)

Confidence E, positive mode of regulation (77):
Zfp3, Zbtb6, Ipo9, 1110059G10Rik, Crnkl1, Zkscan2, Zscan12, Zfp65, Alkbh4, Steep1, Aste1, Kdm3b, Zfp280b, Scrn1, Aar2, Ice1, Zfp78, Mrm2, Zfp94, Zfp606, Zfp287, Thumpd1, Zbtb14, Gspt2, Fbxo38,
Zfp329, Tspyl5, Champ1, Dbr1, Tbcc, Ift70b, Zfp426, Usp51, Rtl6, Abraxas2, Zfp689, Zbtb39, Setd1b, Ift38, Srrd, Zfp956, Mocs3, BC004004, Gtf3c4, Zkscan8, Zfp738, Zfy2, Ttf1, Masp2, Zfp382,
Amer1, Kdm4d, Zfp180, Cstf1, Magee1, Nif3l1, Exo5, Zfp595, Mtnap1, Gtf2e1, Zfp953, Eapp, Zfp457, Trmt5, Ift70a1, Patz1, Zfp661, Map10, Zfp551, Ift70a2, Zbtb24, Zfy1, Zkscan4, Fastkd3, Rbm43,
Zkscan3, Polr3f
